Parkinson's Disease 13
Homo sapiens, Rat Genome Database disease ontology annotations

Identifier: DOID:9002859
Synonyms: PARK13; Parkinson's disease 13, autosomal dominant; Parkinson Disease 13; Parkinson disease 13, autosomal dominant
Parent terms: is a Parkinson's disease
Evidence codes: EXP inferred from experiment; IAGP association of genotype and phenotype

Genes annotated directly (1):
- HTRA2 (HtrA serine peptidase 2): EXP from CTD; IAGP from ClinVar; IAGP from OMIM; 5 more
